# calcitonin receptor activity

Organism: Xenopus tropicalis
Source: Gene Ontology annotations
Aspect: molecular function
Evidence codes: IBA biological aspect of ancestor; IEA electronic annotation

Combining with calcitonin and transmitting the signal across the membrane by activating an associated G-protein; promotes the exchange of GDP for GTP on the alpha subunit of a heterotrimeric G-protein complex.

Genes annotated directly (2):
- calcr (calcitonin receptor): enables, IEA; IBA
- calcrl (calcitonin receptor like receptor): enables, IEA

Identifier: GO:0004948
Parent terms: is a calcitonin family receptor activity
